NADPH dehydrogenase activity
Gallus gallus, Gene Ontology annotations

Catalysis of the reaction: NADPH + H+ + acceptor = NADP+ + reduced acceptor.

Identifier: GO:0003959
Parent terms: is a oxidoreductase activity, acting on NAD(P)H
Child terms with annotated genes: quinone reductase (NADPH) activity (4); NADPH dehydrogenase (quinone) activity (2)
Aspect: molecular function
Evidence codes: IEA electronic annotation

Genes annotated directly (1):
- PYROXD1 (pyridine nucleotide-disulphide oxidoreductase domain 1): enables, IEA

Further genes annotated to more specific terms (5):
- CRYZ (crystallin zeta)
- RTN4IP1 (reticulon 4 interacting protein 1)
- VAT1L (vesicle amine transport 1 like)
- TP53I3 (tumor protein p53 inducible protein 3)
- VAT1 (vesicle amine transport 1)
